# Hyperalgesia

Organism: Homo sapiens
Source: Enrichr library DisGeNET
Set type: genes associated with a disease
Resource: https://www.disgenet.org

Genes (118):
- ALOX12 (arachidonate 12-lipoxygenase, 12S type)
- PTGER1 (prostaglandin E receptor 1)
- S100A9 (S100 calcium binding protein A9)
- AVP (arginine vasopressin)
- CARTPT (CART prepropeptide)
- TAC1 (tachykinin precursor 1)
- INSR (insulin receptor)
- ASIC3 (acid sensing ion channel subunit 3)
- IGF1 (insulin like growth factor 1)
- NOS2 (nitric oxide synthase 2)
- PTGS2 (prostaglandin-endoperoxide synthase 2)
- TRPA1 (transient receptor potential cation channel subfamily A member 1)
- TRPV1 (transient receptor potential cation channel subfamily V member 1)
- CXCL8 (C-X-C motif chemokine ligand 8)
- PROKR1 (prokineticin receptor 1)
- ADM (adrenomedullin)
- NLRP3 (NLR family pyrin domain containing 3)
- BDKRB2 (bradykinin receptor B2)
- FOS (Fos proto-oncogene, AP-1 transcription factor subunit)
- P2RX3 (purinergic receptor P2X 3)
- HTR2A (5-hydroxytryptamine receptor 2A)
- VIP (vasoactive intestinal peptide)
- AGT (angiotensinogen)
- MAPK3 (mitogen-activated protein kinase 3)
- SLC52A1 (solute carrier family 52 member 1)
- PRKCE (protein kinase C epsilon)
- PTGS1 (prostaglandin-endoperoxide synthase 1)
- HOXD1 (homeobox D1)
- CNR2 (cannabinoid receptor 2)
- CPOX (coproporphyrinogen oxidase)
- NTF3 (neurotrophin 3)
- AIF1 (allograft inflammatory factor 1)
- AGER (advanced glycosylation end-product specific receptor)
- KNG1 (kininogen 1)
- CAMK4 (calcium/calmodulin dependent protein kinase IV)
- F2R (coagulation factor II thrombin receptor)
- TNFRSF11B (TNF receptor superfamily member 11b)
- GAL (galanin and GMAP prepropeptide)
- TRPM3 (transient receptor potential cation channel subfamily M member 3)
- MAP2K1 (mitogen-activated protein kinase kinase 1)
- SPARC (secreted protein acidic and cysteine rich)
- COMT (catechol-O-methyltransferase)
- MAPK7 (mitogen-activated protein kinase 7)
- CRHR1 (corticotropin releasing hormone receptor 1)
- PRKCZ (protein kinase C zeta)
- ALOX5 (arachidonate 5-lipoxygenase)
- IL1A (interleukin 1 alpha)
- SULT4A1 (sulfotransferase family 4A member 1)
- GRK2 (G protein-coupled receptor kinase 2)
- PTHLH (parathyroid hormone like hormone)
- BDNF (brain derived neurotrophic factor)
- PTGES (prostaglandin E synthase)
- MMP3 (matrix metallopeptidase 3)
- TRPV4 (transient receptor potential cation channel subfamily V member 4)
- GRIN1 (glutamate ionotropic receptor NMDA type subunit 1)
- TPSD1 (tryptase delta 1)
- BDKRB1 (bradykinin receptor B1)
- COX8A (cytochrome c oxidase subunit 8A)
- NOS1 (nitric oxide synthase 1)
- IL6 (interleukin 6)
- MPZ (myelin protein zero)
- NR1I2 (nuclear receptor subfamily 1 group I member 2)
- TNFRSF1A (TNF receptor superfamily member 1A)
- CTSG (cathepsin G)
- PRKACA (protein kinase cAMP-activated catalytic subunit alpha)
- P2RX2 (purinergic receptor P2X 2)
- IL1B (interleukin 1 beta)
- SLC12A5 (solute carrier family 12 member 5)
- IL1RN (interleukin 1 receptor antagonist)
- CACNA1H (calcium voltage-gated channel subunit alpha1 H)
- ITGA2 (integrin subunit alpha 2)
- SCN10A (sodium voltage-gated channel alpha subunit 10)
- TACR1 (tachykinin receptor 1)
- CRH (corticotropin releasing hormone)
- PRKCG (protein kinase C gamma)
- CAMK2A (calcium/calmodulin dependent protein kinase II alpha)
- AKAP5 (A-kinase anchoring protein 5)
- PKLR (pyruvate kinase L/R)
- TAT (tyrosine aminotransferase)
- EIF2AK2 (eukaryotic translation initiation factor 2 alpha kinase 2)
- THBD (thrombomodulin)
- DRD3 (dopamine receptor D3)
- CTSS (cathepsin S)
- ANK1 (ankyrin 1)
- SYN2 (synapsin II)
- CNR1 (cannabinoid receptor 1)
- HMGB1 (high mobility group box 1)
- OPRM1 (opioid receptor mu 1)
- IL18 (interleukin 18)
- MAPK9 (mitogen-activated protein kinase 9)
- PENK (proenkephalin)
- ARTN (artemin)
- CCKBR (cholecystokinin B receptor)
- GRIN2B (glutamate ionotropic receptor NMDA type subunit 2B)
- PNOC (prepronociceptin)
- TYRP1 (tyrosinase related protein 1)
- COX5A (cytochrome c oxidase subunit 5A)
- RNASE3 (ribonuclease A family member 3)
- PROK2 (prokineticin 2)
- RAF1 (Raf-1 proto-oncogene, serine/threonine kinase)
- MAPK1 (mitogen-activated protein kinase 1)
- PRSS3 (serine protease 3)
- TNF (tumor necrosis factor)
- CALCA (calcitonin related polypeptide alpha)
- MC1R (melanocortin 1 receptor)
- MMP24 (matrix metallopeptidase 24)
- SCN11A (sodium voltage-gated channel alpha subunit 11)
- PDYN (prodynorphin)
- NGF (nerve growth factor)
- CSK (C-terminal Src kinase)
- CCL2 (C-C motif chemokine ligand 2)
- MAPK8 (mitogen-activated protein kinase 8)
- EDN1 (endothelin 1)
- GDNF (glial cell derived neurotrophic factor)
- GFAP (glial fibrillary acidic protein)
- F2RL1 (F2R like trypsin receptor 1)
- IL10 (interleukin 10)
- CACNA2D1 (calcium voltage-gated channel auxiliary subunit alpha2delta 1)
